# retinol binding (GO:0019841)

Organism: Mus musculus
Source: miEAA, GO Annotations indirect mature

microRNAs (1):
mmu-miR-1912-3p
